Disease: von Hippel-Lindau disease
Species: Danio rerio
Database: Alliance of Genome Resources disease annotations
Description: An autosomal dominant disorder caused by mutations in a tumor suppressor gene. This syndrome is characterized by abnormal growth of small blood vessels leading to a host of neoplasms. They include HEMANGIOBLASTOMA in the RETINA; CEREBELLUM; and SPINAL CORD; PHEOCHROMOCYTOMA; pancreatic tumors; and renal cell carcinoma (see CARCINOMA, RENAL CELL). Common clinical signs include HYPERTENSION and neurological dysfunctions.
Identifier: DOID:14175
Synonyms: angiomatosis retinae; Familial Cerebelloretinal Angiomatosis; familial cerebello retinal angiomatosis; Hippel-Lindau disease; Hippel-Lindau syndrome; Lindau's disease
Parent terms: is a hemangioblastoma; is a Neurocutaneous Syndromes; is a Angiomatosis
Evidence codes: IEA electronic annotation; TAS traceable author statement

Associated genes (8):
- ccnd1 (cyclin D1): implicated via orthology, IEA based on CCND1 (Hsa)
- epas1a (endothelial PAS domain protein 1a): marker via orthology, IEA based on EPAS1 (Hsa)
- epas1b (endothelial PAS domain protein 1b): marker via orthology, IEA based on EPAS1 (Hsa)
- hif1aa (hypoxia inducible factor 1 subunit alpha a): implicated via orthology, IEA based on HIF1A (Hsa)
- hif1ab (hypoxia inducible factor 1 subunit alpha b): implicated via orthology, IEA based on HIF1A (Hsa)
- mmp30 (matrix metallopeptidase 30): implicated via orthology, IEA based on MMP3 (Hsa)
- vhl (von Hippel-Lindau tumor suppressor): implicated, TAS (hu2117) PMID:30825427; TAS (hu2117) PMID:25866969 | implicated via orthology, IEA based on VHL (Hsa), Vhl (Dme), Vhl (Mmu), vhl-1 (Cel)
- vhll (von Hippel-Lindau tumor suppressor like): implicated via orthology, IEA based on VHL (Hsa), Vhl (Dme), Vhl (Mmu), vhl-1 (Cel)
